Nerve Tissue Neoplasms
Rattus norvegicus, Rat Genome Database disease ontology annotations

Neoplasms composed of nerve tissue. This concept does not refer to neoplasms located in the nervous system or its component nerves.

Identifier: DOID:9002573
Synonyms: Nerve Tissue Neoplasm; Nervous Tissue Neoplasm; Nervous Tissue Neoplasms
Parent terms: is a Neoplasms by Histologic Type
Child terms with annotated genes: neuroectodermal tumor (342); meningioma (46); Nerve Sheath Neoplasms (56)
Further genes annotated only to more specific terms: 409
Evidence codes: IEP expression pattern

Genes annotated directly (1):
- Eno2 (enolase 2): IEP PMID:17537454
